Organism: Drosophila melanogaster
Source: FlyBase phenotype annotations (phenotypic class, or the anatomical structure affected)

Genes whose perturbation gives this phenotype (1):
- hoka (hoka): hoka<x211> (first instar larval stage) PMID:33589496

Further genes annotated to more specific terms (3):
Gp93, kst, pHCl-2

Phenotype: larval midgut epithelium
Epithelial monolayer of endodermal origin, which lines the larval midgut and which is overlain by the peritrophic membrane.
Identifier: FBbt:00047151
Synonyms: embryonic/larval midgut epithelium
Parent terms: is a midgut epithelium; part of embryonic/larval midgut
Child terms with annotated genes: larval midgut enterocyte (3)
